# Bifid scrotum

Organism: Homo sapiens
Source: Enrichr library DisGeNET
Set type: genes associated with a disease
Resource: https://www.disgenet.org

Genes (19):
DHCR7, HOXA13, CHD7, FGFR2, SEMA3E, SRD5A2, BUB1B, SPECC1L, IRF6, AR, NR5A1, SOX9, FAT4, COLEC10, SRY, HSD3B2, FZD2, SALL1, POR
